Organism: Schizosaccharomyces pombe
Source: PomBase single-locus phenotype annotations

Genes whose perturbation gives this phenotype (1):
- cdc2 (cyclin-dependent protein kinase Cdk1/Cdc2): cdc2-as (amino_acid_mutation, Not assayed or wild type, microscopy) PMID:37128864

Phenotype: increased cell size during stationary phase
A cell size phenotype in which a cell has a volume that is larger than normal during stationary phase.
Identifier: FYPO:0008106
Parent terms: is a increased cell size
